GO term: benzodiazepine receptor binding
Species: Gallus gallus
Database: Gene Ontology annotations
Description: Binding to a peripheral benzodiazepine receptor (PBR).
Identifier: GO:0030156
Parent terms: is a signaling receptor binding
Aspect: molecular function
Evidence codes: IBA biological aspect of ancestor

Genes annotated directly (1):
- TSPOAP1 (TSPO associated protein 1): enables, IBA
